negative regulation of mesenchymal cell proliferation involved in lung development (GO:2000791)
Mus musculus, miEAA, GO Annotations indirect mature

microRNAs (24):
- mmu-miR-5101
- mmu-miR-410-3p
- mmu-miR-205-5p
- mmu-miR-136-5p
- mmu-miR-3108-5p
- mmu-miR-3086-3p
- mmu-miR-30e-5p
- mmu-miR-452-3p
- mmu-miR-296-3p
- mmu-miR-5046
- mmu-miR-212-5p
- mmu-miR-190a-5p
- mmu-miR-324-3p
- mmu-miR-340-5p
- mmu-miR-1251-5p
- mmu-miR-344d-3p
- mmu-miR-344e-3p
- mmu-miR-223-3p
- mmu-miR-1948-3p
- mmu-miR-5098
- mmu-miR-590-3p
- mmu-miR-1b-3p
- mmu-miR-15a-5p
- mmu-miR-712-5p
